GO term: L-gulonate 3-dehydrogenase activity
Species: Macaca mulatta
Database: Gene Ontology annotations
Description: Catalysis of the reaction: L-gulonate + NAD+ = 3-dehydro-L-gulonate + H+ + NADH.
Identifier: GO:0050104
Parent terms: is a oxidoreductase activity, acting on the CH-OH group of donors, NAD or NADP as acceptor
Aspect: molecular function
Evidence codes: IBA biological aspect of ancestor; IEA electronic annotation

Genes annotated directly (1):
- CRYL1 (crystallin lambda 1): enables, IEA; IBA
